TG(18:1(9Z)/20:3n6/18:2(9Z,12Z))
Homo sapiens, Harmonizome dataset HMDB Metabolites of Enzymes

Link: http://www.hmdb.ca/metabolites/HMDB50066
Set type: metabolite
Association: protein-metabolite associations by manual literature curation
Measurement: association by literature curation

Genes (34):
APOE, MGLL, DGAT2, APOA1, MOGAT2, LIPG, CPT1A, PLB1, LIPF, PNLIPRP1, CPT1B, PNPLA4, APOA5, MTTP, APOC3, PNPLA3, CPT2, SLC27A1, PNLIP, LIPE, CETP, PNLIPRP2, LIPA, CES1, LIPC,
CEL, MOGAT3, DGAT1, APOA4, CD36, APOB, MOGAT1, P4HB, LPL
